lipoxin A4 biosynthetic process
Mus musculus, Gene Ontology annotations

The chemical reactions and pathways resulting in the formation of lipoxin A4. Lipoxin A4 is a C20 hydroxy fatty acid having (5S)-, (6R)- and (15S)-hydroxy groups as well as (7E)- (9E)-, (11Z)- and (13E)-double bonds.

Identifier: GO:2001303
Synonyms: lipoxin A4 anabolism; lipoxin A4 biosynthesis; lipoxin A4 formation; lipoxin A4 synthesis; LXA4 anabolism; LXA4 biosynthesis
Parent terms: is a unsaturated fatty acid biosynthetic process; is a long-chain fatty acid biosynthetic process; is a lipoxin biosynthetic process; is a lipoxin A4 metabolic process
Aspect: biological process
Evidence codes: IEA electronic annotation; IMP mutant phenotype; ISO sequence orthology; ISS sequence or structural similarity

Genes annotated directly (3):
- Alox12 (arachidonate 12-lipoxygenase): involved in, ISS; IEA; ISO
- Alox15 (arachidonate 15-lipoxygenase): involved in, IMP PMID:15708862
- Alox8 (arachidonate 8-lipoxygenase): involved in, IEA; ISO
